Organism: Homo sapiens
Source: Probes & Drugs

Targets (12):
- ALDH1A1 (aldehyde dehydrogenase 1 family member A1): biochemical pActivity 4.5
- KDM4E (lysine demethylase 4E): biochemical pActivity 4.5
- POLB (DNA polymerase beta): biochemical pActivity 4.1
- UBE2N (ubiquitin conjugating enzyme E2 N): biochemical pActivity 5.94
- MAPT (microtubule associated protein tau): biochemical pActivity 6.7
- APAF1 (apoptotic peptidase activating factor 1): biochemical pActivity 4.5
- BCL2A1 (BCL2 related protein A1): biochemical pActivity 4.96
- ADRA1B (adrenoceptor alpha 1B): biochemical pActivity 6.47
- ADRA1D (adrenoceptor alpha 1D): biochemical pActivity 6.47
- HPGD (15-hydroxyprostaglandin dehydrogenase): biochemical pActivity 4.5
- ADRA1A (adrenoceptor alpha 1A): biochemical pActivity 6.47
- AMPC: biochemical pActivity 4.6

Compound: AMINODIMETHOXYQUINAZOLINYLPIPERAZINE
